Transcription factor: MTERF4 (mitochondrial transcription termination factor 4)
Species: Homo sapiens
Database: ChEA3 tissue library, urinary
Content: genes co-expressed with the factor in samples of this tissue

Co-expressed genes (300):
LRRC34, RFTN2, TTC14, CLHC1, ABI2, AC073052.1, CCDC66, OCLM, TM4SF20, ZMYM6, AL590235.1, ASB14, ZNF326, CRIPTOP6, MISO1, ANAPC1P1, CEP63, FAM161A, RP11-490K7.4, IFT54, TMEM169, SPMIP3, FNBP1P1, CENPC, LIPT1,
COA5, MASP2, AC006026.1, LRIT3, ZNF514, WDR19, SENP7, C2orf15, AL365181.1, EFCAB7, DRC9, ZNF90P1, PRPF38B, TRIM61, RP11-536L3.4, TTC32, ZNF660, DDX50P1, VDAC1P13, TFDP2, NME9, RP11-531F16.3, RPL6P2, CD160, SRSF4,
STIMATE-MUSTN1, RP5-966M1.7, SPDYA, KCTD6, CEP135, RP11-451F14.1, NKTR, NPHP1, RP11-681L4.2, DMAP1, SLC9B1, TRMT13, PTBP2, C2orf68, RRH, AC136289.1, ADCY10, MYSM1, RP11-101O6.2, RPL18AP7, RP11-271C24.3, KCNAB3, CRYGS, EXOG, WDR17,
EBLN2, TSLIG2, ABCA11P, CCDC39, SEC31B, PRSS48, PP2D1, AC144530.1, SECISBP2, ST7L, EGFEM1P, RPAIN, CEP19, RP11-214J9.1, TSSK3, ZNF619, ZNF852, ZRANB3, DUTP6, RNPC3, PRPF3, HNRNPA1P39, FSAF1, ZNF620, OR7E100P,
TUT4, RPL5P11, PABPC1P1, PDC, ZNF684, ZCWPW2, ETNPPL, DYNC2LI1, RP11-362F19.2, EEF1A1P25, KRABD2, ABRAXAS1, CCDC158, NUP210L, OTUD3, DCUN1D4, NICN1, APOBEC4, GCFC2, HAUS3, RP11-608O8.2, ZNF197, PGAM1P6, ODR4, RP11-310N16.1,
METTL14, RABL2B, MTCO3P21, GPRASP3, DCAF16, CFAP276, MTCO1P14, GRK4, RP11-597G23.1, THEM4, MROH7-TTC4, SREK1, PDCL3P4, DDX59, DCAF4L1, KHDC4, HELQ, EEF1B2P7, PTGES3P2, RPL5P4, EFHB, RP11-330C7.3, HNRNPDL, G6PC2, SRSF11,
PSMD6, RP11-624D20.1, CZIB, RPL32P3, GUSBP5, DRC3, ERMN, RP11-690I21.1, C3orf49, NPHP3, ZNF501, RP11-568G11.4, PJVK, POLN, CTD-2651B20.5, CCNJP2, EIF2S2P5, RP11-503N18.5, AL356289.1, OSGEP, C3orf62, RP11-71H17.1, PPIL3, RP11-216N14.7, RP5-1052I5.2,
RP11-723O4.6, RP11-211A18.2, THAP6, CEP97, UQCRHL, ZG16, CLK1, PUS10, EDAR, TEDDM1, RPL7P17, PABPC1P7, NDST3, CTD-2349B8.1, RP5-1056L3.3, HTR2B, DUSP28, DNAAF10, RPS7P15, AL365202.1, LIAS, HSPE1P25, DPRXP1, CEP95, TATDN3,
CEP68, POGZ, GS1-304P7.2, PSMD10P2, MSTN, SERBP1P5, SFPQ, ABCD4, NPM1P39, RPSAP16, UPF3A, CIRSR, ZNF502, MTND4P16, RP4-800G7.2, PNPLA5, RP11-6C10.1, RP11-102M11.1, RP11-214O14.1, HMGB3P9, LYG2, RBM5, RP11-562I5.1, AASDH, NUP35,
ABHD18, P2RY12, CASP6, RWDD3, RP11-201O14.1, RP11-453E17.4, TRAF5, STXBP3, ZNF789, RP11-401N16.2, MRPS18AP1, RP11-113A11.1, UBE2FP3, RP11-731J8.1, RP13-198D9.4, AC066692.3, THUMPD2, MED28, PPIG, IL12RB2, MTND4P26, MTCO3P42, AC006994.1, NKIRAS1, RPL17P17,
NRDE2, RP4-635A23.4, FTOP1, ST3GAL6, DUTP1, RPL23AP30, RP11-529H22.1, AC109486.1, LRRC39, CBX5P1, DEMA1, ART3, MITD1, TERB2, AF111168.1, HSPA8P19, C1orf174, SLC2A3P2, ANGEL2, CENATAC, AC243945.1, AC073069.2, ZNG1B, AL023875.1, SDHCP3,
ZNF2, TRIM52, EMC3-AS1, TXNP6, RP11-272L13.4, ZBBX, FCF1P7, RP11-231P20.2, FAM177B, HTR5BP, AC012513.4, CCDC150, POU1F1, SETP10, ARMC9, RP11-33O4.2, ALMS1P1, TYW5, GIGYF2, TARDBP, YBX1P3, TBCAP3, RP11-343H5.4, ABCG5, TPM3P7
